Set: MP_ABNORMAL_ALLOGROOMING_BEHAVIOR
Species: Mus musculus
Database: MSigDB 2026.2.Mm, Mammalian Phenotype Ontology
Description: defects in the standard of behavior in which individuals in a cohort clean or maintain one another's outer body or appearance
Exact source: MP:0011000

Members (5):
- Usf1 (upstream transcription factor 1)
- Shank3 (SH3 and multiple ankyrin repeat domains 3)
- Dvl1 (dishevelled segment polarity protein 1)
- Cplx2 (complexin 2)
- Itpr3 (inositol 1,4,5-triphosphate receptor 3)
